High anterior hairline
Homo sapiens, Human Phenotype Ontology gene annotations

Distance between the hairline (trichion) and the glabella (the most prominent point on the frontal bone above the root of the nose), in the midline, more than two SD above the mean. Alternatively, an apparently increased distance between the hairline and the glabella.

Identifier: HP:0009890
Synonyms: High frontal hairline
Parent terms: is a Abnormality of the frontal hairline
Child terms with annotated genes: Widow's peak (21)

Genes with this phenotype in their diseases (70):
- STAG2 (STAG2 cohesin complex component): Mullegama-Klein-Martinez syndrome (OMIM:301022)
- ADNP (activity dependent neuroprotector homeobox): Helsmoortel-Van der Aa syndrome (ORPHA:404448, occasional); ADNP-related multiple congenital anomalies - intellectual disability - autism spectrum disorder (OMIM:615873, 33/66)
- THOC6 (THO complex subunit 6): THOC6-related developmental delay-microcephaly-facial dysmorphism syndrome (ORPHA:363444, occasional); THOC6-related developmental delay-microcephaly-facial dysmorphism syndrome (OMIM:613680, 4/4)
- MEIS2 (Meis homeobox 2): cardiac malformation, cleft lip/palate, microcephaly, and digital anomalies (OMIM:600987)
- PIGG (phosphatidylinositol glycan anchor biosynthesis class G (EMM blood group)): Wolf-Hirschhorn syndrome (ORPHA:280, very frequent)
- SLC26A2 (solute carrier family 26 member 2): Diastrophic dysplasia (ORPHA:628, occasional)
- H4C5 (H4 clustered histone 5): Tessadori-Van Haaften neurodevelopmental syndrome 3 (OMIM:619950, 1/17)
- CWC27 (CWC27 spliceosome associated cyclophilin): metaphyseal chondrodysplasia-retinitis pigmentosa syndrome (OMIM:250410)
- SETD2 (SET domain containing 2, histone lysine methyltransferase): Luscan-Lumish syndrome (OMIM:616831)
- FAT4 (FAT atypical cadherin 4): van Maldergem syndrome 2 (OMIM:615546, 1/1)
- LETM1 (leucine zipper and EF-hand containing transmembrane protein 1): Wolf-Hirschhorn syndrome (ORPHA:280, very frequent)
- DLX4 (distal-less homeobox 4): orofacial cleft 15 (OMIM:616788, 1/2)
- IFIH1 (interferon induced with helicase C domain 1): Singleton-Merten syndrome 1 (OMIM:182250, 17/17)
- NELFA (negative elongation factor complex member A): Wolf-Hirschhorn syndrome (ORPHA:280, very frequent)
- AMOTL1 (angiomotin like 1): craniofaciocardiohepatic syndrome (OMIM:621192, 1/1)
- CTBP1 (C-terminal binding protein 1): Wolf-Hirschhorn syndrome (ORPHA:280, very frequent)
- LMX1B (LIM homeobox transcription factor 1 beta): Nail-patella syndrome (ORPHA:2614, occasional)
- MDGA2 (MAM domain containing glycosylphosphatidylinositol anchor 2): developmental and epileptic encephalopathy 122 (OMIM:621608, 6/8)
- ARID2 (AT-rich interaction domain 2): Coffin-Siris syndrome 6 (OMIM:617808, 1/1)
- PEX1 (peroxisomal biogenesis factor 1): Deafness-enamel hypoplasia-nail defects syndrome (ORPHA:3220, occasional)
- ELFN1 (extracellular leucine rich repeat and fibronectin type III domain containing 1): Dursun-Ozgul neurodevelopmental syndrome (OMIM:621344, 4/4)
- ZC4H2 (zinc finger C4H2-type containing): Wieacker-Wolff syndrome (OMIM:314580)
- BORCS8 (BLOC-1 related complex subunit 8): neurodegeneration, infantile-onset, with optic atrophy and brain abnormalities (OMIM:620987, 1/5)
- BICRA (BRD4 interacting chromatin remodeling complex associated protein): Coffin-Siris syndrome 12 (OMIM:619325, 4/12)
- RALGAPA1 (Ral GTPase activating protein catalytic subunit alpha 1): neurodevelopmental disorder with hypotonia, neonatal respiratory insufficiency, and thermodysregulation (OMIM:618797, 1/4)
- CLCN3 (Cl-/H+ antiporter 3): neurodevelopmental disorder with hypotonia and brain abnormalities (OMIM:619512, 1/9)
- ERI1 (exoribonuclease 1): Hoxha-Aliu syndrome (OMIM:620662, 1/2)
- PPP1CB (protein phosphatase 1 catalytic subunit beta): Noonan syndrome-like disorder with loose anagen hair 2 (OMIM:617506, 1/8)
- GTPBP2 (GTP binding protein 2): Jaberi-Elahi syndrome (OMIM:617988, 15/15)
- ZFX (zinc finger protein X-linked): intellectual developmental disorder, X-linked, syndromic 37 (OMIM:301118, 1/18)
- MED16 (mediator complex subunit 16): Guillouet-Gordon syndrome (OMIM:621220, 2/18)
- NSD2 (nuclear receptor binding SET domain protein 2): Wolf-Hirschhorn syndrome (ORPHA:280, very frequent)
- JARID2 (jumonji and AT-rich interaction domain containing 2): developmental delay with variable intellectual disability and dysmorphic facies (OMIM:620098, 6/16)
- KDM6B (lysine demethylase 6B): neurodevelopmental disorder with coarse facies and mild distal skeletal abnormalities (OMIM:618505, 1/1)
- GNB2 (G protein subunit beta 2): neurodevelopmental disorder with hypotonia and dysmorphic facies (OMIM:619503, 1/12)
- NSD1 (nuclear receptor binding SET domain protein 1): Sotos syndrome (OMIM:117550, 1/1)
- CDH1 (cadherin 1): blepharocheilodontic syndrome 1 (OMIM:119580, very rare)
- PIGA (phosphatidylinositol glycan anchor biosynthesis class A): multiple congenital anomalies-hypotonia-seizures syndrome 2 (OMIM:300868, 1/1)
- PEX6 (peroxisomal biogenesis factor 6): Deafness-enamel hypoplasia-nail defects syndrome (ORPHA:3220, occasional)
- INPP4A (inositol polyphosphate-4-phosphatase type I A): neurodevelopmental disorder with growth impairment, quadriparesis, and poor or absent speech (OMIM:621354, 1/1)
- DPH2 (diphthamide biosynthesis 2): developmental delay with short stature, dysmorphic facial features, and sparse hair 2 (OMIM:620062, 1/3)
- SOS1 (SOS Ras/Rac guanine nucleotide exchange factor 1): Noonan syndrome 4 (OMIM:610733)
- SLC9A7 (solute carrier family 9 member A7): intellectual developmental disorder, X-linked 108 (OMIM:301024)
- SPEN (spen family transcriptional repressor): Radio-Tartaglia syndrome (OMIM:619312, 5/32)
- KCNH1 (potassium voltage-gated channel subfamily H member 1): Temple-Baraitser syndrome (ORPHA:420561, occasional)
- H1-4 (H1.4 linker histone, cluster member): Rahman syndrome (OMIM:617537, 5/5)
- FGD1 (FYVE, RhoGEF and PH domain containing 1): Aarskog-Scott syndrome (ORPHA:915, frequent)
- EFEMP1 (EGF-like fibulin extracellular matrix protein 1): cutis laxa, autosomal recessive, type 1d (OMIM:620780, 1/1)
- SMO (smoothened, frizzled class receptor): Curry-Jones syndrome (OMIM:601707, 1/10)
- STT3A (STT3 oligosaccharyltransferase complex catalytic subunit A): congenital disorder of glycosylation, type Iw, autosomal dominant (OMIM:619714, 9/16)
- WNT4 (Wnt family member 4): Müllerian aplasia and hyperandrogenism (ORPHA:247768, very frequent)
- SIN3A (SIN3 transcription regulator family member A): 15q24 microdeletion syndrome (ORPHA:94065, frequent); chromosome 15q24 deletion syndrome (OMIM:613406)
- UGP2 (UDP-glucose pyrophosphorylase 2): developmental and epileptic encephalopathy, 83 (OMIM:618744, 5/14)
- ANKRD17 (ankyrin repeat domain 17): Chopra-Amiel-Gordon syndrome (OMIM:619504, 4/24)
- NOVA2 (NOVA alternative splicing regulator 2): neurodevelopmental disorder with or without autistic features and/or structural brain abnormalities (OMIM:618859, 1/6)
- ZRSR2 (zinc finger CCCH-type, RNA binding motif and serine/arginine rich 2): orofaciodigital syndrome 21 (OMIM:301132, 2/6)
- PIGK (phosphatidylinositol glycan anchor biosynthesis class K): neurodevelopmental disorder with hypotonia and cerebellar atrophy, with or without seizures (OMIM:618879)
- ADARB1 (adenosine deaminase RNA specific B1): neurodevelopmental disorder with hypotonia, microcephaly, and seizures (OMIM:618862, 1/4)
- PPP1R13L (protein phosphatase 1 regulatory subunit 13 like): arrhythmogenic cardiomyopathy with variable ectodermal abnormalities (OMIM:620519, 4/11)
- KDM1A (lysine demethylase 1A): Palatal anomalies-widely spaced teeth-facial dysmorphism-developmental delay syndrome (ORPHA:477993, occasional)
- RMP64 (ribonuclease MRP subunit p64): anauxetic dysplasia 3 (OMIM:618853, 3/3)
- CCNK (cyclin K): intellectual developmental disorder with hypertelorism and distinctive facies (OMIM:618147, 3/4)
- HS2ST1 (heparan sulfate 2-O-sulfotransferase 1): neurofacioskeletal syndrome with or without renal agenesis (OMIM:619194, 1/4)
- TBL1XR1 (TBL1X/Y related 1): Pierpont syndrome (OMIM:602342, 6/6); Pierpont syndrome (ORPHA:487825, occasional)
- GMPPA (GDP-mannose pyrophosphorylase A): alacrima, achalasia, and impaired intellectual development syndrome (OMIM:615510, 1/2)
- CPLX1 (complexin 1): Wolf-Hirschhorn syndrome (ORPHA:280, very frequent)
- PRKD1 (protein kinase D1): congenital heart defects and ectodermal dysplasia (OMIM:617364, 1/3)
- HYOU1 (hypoxia up-regulated 1): granulocytopenia with immunoglobulin abnormality (OMIM:233600, 1/1)
- GTPBP1 (GTP binding protein 1): neurodevelopmental disorder with characteristic facial and ectodermal features and tetraparesis 1 (OMIM:620888, 2/3)
- MED12 (mediator complex subunit 12): blepharophimosis - intellectual disability syndrome, MKB type (OMIM:300895, 1/5)

Further genes annotated to more specific terms (19):
ALX1, ALX3, ATP6V1B2, DEAF1, DHX30, EBF3, EFNB1, FLNA, GDF11, HEATR3, LRP2, MID1, PIGB, RERE, SATB1, SLC35C1, SPECC1L, SYT1, TWIST1
